# viable: increased

Organism: Candida albicans SC5314
Source: Candida Genome Database phenotype annotations

The ability to grow under standard growth conditions. For S. cerevisiae, this means that visible colonies are formed from single cells on complete glucose medium (YPD) plates at 30 deg C under normal atmospheric conditions.

Genes whose perturbation gives this phenotype (1):
- GOA1 (Goa1p): null, homozygous diploid, classical genetics PMID:23490206
